Regulator: HAND1 (heart and neural crest derivatives expressed 1)
Organism: Homo sapiens
Source: RegNetwork

Targets (12):
ACHE FHL2 HAND1 HAND2 HEY2 HEYL MYOD1 PPP2R5D PRKACA PRKCA TCF12 TCF3
